gastroschisis
Rattus norvegicus, Alliance of Genome Resources disease annotations

A congenital defect with major fissure in the ABDOMINAL WALL lateral to, but not at, the UMBILICUS. This results in the extrusion of VISCERA. Unlike OMPHALOCELE, herniated structures in gastroschisis are not covered by a sac or PERITONEUM.

Identifier: DOID:11044
Synonyms: congenital fissure of the abdominal cavity; gastroschises
Parent terms: is a physical disorder; is a Abdominal Hernia; is a Musculoskeletal Abnormalities
Evidence codes: IEA electronic annotation; IEP expression pattern

Associated genes (5):
- Igf1r (insulin-like growth factor 1 receptor): marker, IEP PMID:23381816
- Nos2 (nitric oxide synthase 2): marker, IEP PMID:21960425
- Kit (KIT proto-oncogene receptor tyrosine kinase): marker, IEP PMID:15486901
- Lrp1 (LDL receptor related protein 1): implicated via orthology, IEA based on Lrp1 (Mmu)
- Add1 (adducin 1): implicated via orthology, IEA based on ADD1 (Hsa)
